Organism: Homo sapiens
Source: Enrichr library Reactome 2022
Set type: genes taking part in a curated pathway
Resource: https://reactome.org/download-data

Genes (291):
MMP1 COL4A1 KLK2 ITGB4 COL8A1 CEACAM1 MMP3 CTRB1 ACTN1 ITGAM CRTAP MMP12 COL18A1 COL1A2 CASK MFAP3 CAPN13 TNXB ITGA7 PLEC LOXL4 LAMA4 ADAM10 COL5A1 ERC2
ADAMTS3 COL24A1 ADAMTS16 LAMA2 COL4A4 LAMC1 COL27A1 FMOD FN1 ADAMTS4 THBS1 MFAP2 COL22A1 SDC4 P4HA2 MMP13 PECAM1 ADAM15 MMP14 PLOD1 NCAM1 DDR1 ASPN COL4A3 PLOD3
SDC3 VCAM1 DDR2 LAMA5 LTBP1 HTRA1 F11R LTBP3 CAPNS1 EFEMP2 ADAMTS9 MMP10 P3H3 PSEN1 SDC2 TLL1 MADCAM1 SH3PXD2A TNN PDGFB P4HB LMNB2 P4HA1 PCOLCE COL8A2
MMP7 ADAMTS18 CAPN11 NCSTN MMP28 CAPN12 LOXL3 MUSK ICAM4 CTSD KLK7 BMP7 MMP2 ITGA6 CAPN15 PCOLCE2 ITGB7 COL6A1 COL26A1 COL4A6 COL20A1 CD151 ICAM1 MMP17 SCUBE3
PDGFA COL2A1 TPSAB1 CXXC1 COL4A2 PRKCA PLG PPIB COMP KLKB1 COL7A1 CTSS ADAMTS2 ITGA10 CTSG COL3A1 ITGAV JAM2 LOXL2 CAPN6 BMP2 FBN3 LAMC2 PHYKPL PXDN
MATN1 LAMC3 COL1A1 FZR1 COLGALT2 FGB HSPG2 CAPN5 ADAMTS8 COL6A3 SPOCK3 COL6A6 DST EFEMP1 ITGA2 ADAMTS14 COLGALT1 COL14A1 CAPN8 ELANE COL12A1 BMP4 MMP9 COL23A1 ITGAD
TIMP2 AGRN LOXL1 P3H2 DAG1 LAMA1 ADAM12 MATN4 FGA MFAP4 COL5A2 P4HA3 OPTC IBSP NID1 COL13A1 COL25A1 FBN2 LAMB1 COL9A3 LRP4 LUM COL19A1 BGN COL9A1
ERLN NTN4 TRAPPC4 COL17A1 ITGA11 CEACAM8 ITGB1 TIMP1 CAPN2 ADAMTS1 ADAM17 CAPN3 BSG VCAN VTN TNR ICAM5 TGFB2 MMP19 ITGB8 CD44 ADAMTS5 ITGAL COL5A3 PLOD2
MATN3 ADAM8 ITGA3 ITGA5 LTBP4 SERPINH1 ICAM2 MFAP5 SERPINE1 ITGA4 CTSV ITGB2 ITGAE COL6A2 FBN1 LAMB3 TTR NRXN1 NCAN FBLN2 MMP16 CTRB2 BCAN ITGA8 ACAN
P3H1 LOX COL11A1 TNNI3 COL21A1 CASP3 CEACAM6 COL11A2 DMTF1 SPARC CAPN9 COL28A1 CAPN14 COL16A1 TLL2 COL6A5 ITGAX TMPRSS6 MMP11 DSPP KDR BMP10 FURIN MMP15 FBLN1
ITGB6 ITGB3 JAM3 FBLN5 MMP24 DMD TGFB1 CAPNS2 PRSS2 ITGA2B COL4A5 CAPN7 ITGB5 SCUBE1 TGFB3 CAPN1 DCN COL15A1 CTSB PRSS58 CTSL ICAM3 NID2 FGG COL10A1
FGF13 HAPLN1 PTPRS COL9A2 CAPN10 CD47 ITGA9 CMA1 GDF5 CTSK SDC1 ADAM9 ADAM19 ITGA1 BMP1 MMP8

Gene set: Extracellular Matrix Organization R-HSA-1474244
